Transcription factor: PTEN (phosphatase and tensin homolog)
Species: Homo sapiens
Database: TransmiR v3, literature

Activated microRNAs (7):
- hsa-mir-22: feedback loop; PMID 20388916
- hsa-mir-25: feedback loop; PMID 20388916
- hsa-mir-302a: feedback loop; PMID 20388916
- hsa-mir-302b: PMID 20388916
- hsa-mir-302c: PMID 20388916
- hsa-mir-302d: PMID 20388916
- hsa-mir-302f: PMID 20388916

Regulated microRNAs, direction not stated (2):
- hsa-mir-19a: feedback loop; PMID 18460397
- hsa-mir-21: feedback loop; PMID 20048743, 18460397
